# endoplasmic reticulum-autophagosome adaptor activity

Organism: Mus musculus
Source: Gene Ontology annotations
Aspect: molecular function
Evidence codes: IBA biological aspect of ancestor; IEA electronic annotation; IMP mutant phenotype; ISO sequence orthology

The binding activity of a molecule that brings together an ER membrane and an autophagosome membrane during reticulophagy.

Genes annotated directly (4):
- Bnip3 (BCL2/adenovirus E1B interacting protein 3): enables, IEA; ISO
- Retreg1 (reticulophagy regulator 1): enables, IMP PMID:34338405
- Retreg2 (reticulophagy regulator family member 2): enables, IMP PMID:34338405; IBA
- Retreg3 (reticulophagy regulator family member 3): enables, IMP PMID:34338405

Identifier: GO:0140506
Synonyms: autophagosome-endoplasmic reticulum anchor; autophagosome-ER anchor; ER- autophagosome anchor
Parent terms: is a autophagosome-membrane adaptor activity; is a endoplasmic reticulum-organelle membrane tether activity
